Relations of Homo sapiens ZNF44 in curated interaction databases, through Pathway Commons

ZNF44 interacts with BMAL1 (BioGRID) [PMID 29871923]; CSNK2B (BIND/IntAct/HPRD) [PMID 14667819]; GTF3C5 (BioGRID) [PMID 33961781]; HGS (IntAct/BioGRID) [PMID 32296183]; HNF1A (BIND) [PMID 14988562]; HNF4A (BIND) [PMID 14988562]; HNRNPL (BioGRID) [PMID 28611215]; POGK (BioGRID) [PMID 33961781]; RDH13 (IntAct/BioGRID) [PMID 28514442, 33961781]; SMARCAD1 (BioGRID) [PMID 33961781]; TAF1 (BIND) [PMID 12808131]; TCF7L2 (BioGRID) [PMID 33961781]; THTPA (BioGRID) [PMID 33961781]; TLX3 (IntAct/BioGRID) [PMID 32296183]; TRIB3 (BioGRID) [PMID 33961781]; TRIM28 (BioGRID) [PMID 33961781]; TRIM33 (BioGRID) [PMID 33961781]; TUBA1A (BioGRID) [PMID 33961781]; UCHL1 (BioGRID) [PMID 32120844]; UPF2 (BioGRID) [PMID 15231747]; ZNF195 (BioGRID) [PMID 33961781].